Gene set: PMC10204193-13059 2023 2963 MOESM1 ESM.xlsx-Table S1-Table S1 The 139-Gene Signature Of G0 Arrest The Up- Or Downregulation Status In G0 Arrest Is Indicated For Each Gene
Species: Homo sapiens
Database: Enrichr library Rummagene signatures
Study: PMC10204193
Set type: gene sets mined from supplementary tables of open-access papers
Resource: https://rummagene.com/

Labelled up (136):
ALYREF ANP32B ARHGDIA ARID1A AZGP1 BLTP1 CAD CALCOCO1 CBX1 CCT5 CD63 CDH13 CFLAR CHAMP1 CHCHD4 CLIP4 CNOT9 CPSF6 CST3 CYB5R1 DCTPP1 DDX39A DEK DIS3L DLAT
DMXL1 DNMT1 DUT EIF4G1 EPS8L2 ETV4 EWSR1 EXOSC9 GMPS GNL2 GPS1 GSN HADH HCFC1 HDGF HMGA1 HMGB1 HNRNPK HNRNPM HNRNPU HSP90AA1 HSP90AA4P HSP90AB1 HSP90AB3P ILF2
ILF3 KHSRP KIF22 KPNB1 LARP1 LBR LRRC59 MCMBP MDC1 MPHOSPH9 MR1 MRPL37 MRPL4 MSH6 NASP NCAPD2 NPRL3 NSD2 NUCKS1 NUP188 PA2G4 PARP1 PCYOX1 PNN POM121
POM121B POM121C PPRC1 PRCC PROSER1 PRPF19 PRRC2A PSAP PSIP1 PSMD3 PTBP1 PTGES3 PTMA PTTG1IP RAD23A RBBP7 RBM14 RBM14-RBM4 RCC1 RFC4 RGS2 RRP1 RRP1B SART3 SCAF4
SERINC1 SF3B2 SF3B4 SFPQ SGTA SKA3 SLBP SLC19A1 SMARCB1 SMC4 SMPD4 SNRPA SRRM1 SRSF1 SRSF3 SSRP1 STMN1 TCERG1 TCOF1 TEAD4 TMEM59 TMEM97 TOP1 TRA2B TXNIP
UBAP2L UHRF1 USP10 USP22 USP39 WBP11 WDR76 YPEL3 YPEL5 ZFYVE1 ZNF142
